BTD (Homo sapiens): relations recorded in curated interaction databases

BTD interacts with CCND1 (IntAct/BioGRID) [PMID 26496610]; CD2AP (BioGRID) [PMID 35831314]; CDCA5 (IntAct/BioGRID) [PMID 26496610]; CST5 (BioGRID) [PMID 33961781]; DHFR2 (BioGRID) [PMID 33961781]; ERP44 (IntAct/BioGRID) [PMID 28514442, 33961781]; FBXO2 (BioGRID) [PMID 33961781]; FBXO6 (BioGRID) [PMID 26186194]; G6PD (BioGRID) [PMID 35831314]; GPHA2 (BioGRID) [PMID 26186194]; GPIHBP1 (BioGRID) [PMID 33961781]; HNF4A (BIND) [PMID 14988562]; KIF21B (IntAct/BioGRID) [PMID 26496610]; MAX (BIND) [PMID 12808131]; MSH2 (BioGRID) [PMID 35831314]; MYO1D (IntAct/BioGRID) [PMID 28514442, 33961781]; NMS (BioGRID) [PMID 33961781]; PPM1H (BioGRID) [PMID 35831314]; PTPRK (BioGRID) [PMID 26186194, 33961781]; RBX1 (BioGRID) [PMID 35831314]; RNF123 (BioGRID) [PMID 29676528]; SCIN (BioGRID) [PMID 35831314]; SERPINC1 (IntAct/BioGRID) [PMID 26186194, 28514442, 33961781]; SIKE1 (IntAct/BioGRID) [PMID 26496610]; SPX (BioGRID) [PMID 33961781].
BTD interacts with TAF1 (BIND) [PMID 12808131]; TAFA2 (BioGRID) [PMID 33961781]; TAFAZZIN (BioGRID) [PMID 26186194]; TARDBP (BioGRID) [PMID 35831314]; TGOLN2 (BioGRID) [PMID 35696571]; TMEM25 (BioGRID) [PMID 26186194]; UBA1 (BioGRID) [PMID 35831314]; UBC (BioGRID) [PMID 23314748]; UCN3 (BioGRID) [PMID 33961781].